regulation of amyloid-beta formation (GO:1902003)
Homo sapiens, miEAA, GO Annotations indirect mature

microRNAs (141):
- hsa-miR-1-3p
- hsa-miR-1184
- hsa-miR-1205
- hsa-miR-124-3p
- hsa-miR-126-3p
- hsa-miR-1273h-5p
- hsa-miR-1288-5p
- hsa-miR-1301-3p
- hsa-miR-135a-5p
- hsa-miR-140-3p
- hsa-miR-144-5p
- hsa-miR-145-5p
- hsa-miR-1468-3p
- hsa-miR-146a-5p
- hsa-miR-148a-3p
- hsa-miR-148b-3p
- hsa-miR-149-3p
- hsa-miR-155-5p
- hsa-miR-17-3p
- hsa-miR-17-5p
- hsa-miR-1827
- hsa-miR-1910-3p
- hsa-miR-192-5p
- hsa-miR-205-5p
- hsa-miR-215-5p
- hsa-miR-219b-3p
- hsa-miR-300
- hsa-miR-302f
- hsa-miR-3064-3p
- hsa-miR-30a-5p
- hsa-miR-30b-3p
- hsa-miR-30b-5p
- hsa-miR-30c-1-3p
- hsa-miR-30c-2-3p
- hsa-miR-30c-5p
- hsa-miR-30d-5p
- hsa-miR-30e-5p
- hsa-miR-3121-3p
- hsa-miR-3122
- hsa-miR-3125
- hsa-miR-3158-5p
- hsa-miR-3163
- hsa-miR-3170
- hsa-miR-335-5p
- hsa-miR-340-5p
- hsa-miR-342-5p
- hsa-miR-3613-3p
- hsa-miR-3614-5p
- hsa-miR-3688-3p
- hsa-miR-3689a-3p
- hsa-miR-3689b-3p
- hsa-miR-3689c
- hsa-miR-3689d
- hsa-miR-3913-5p
- hsa-miR-3916
- hsa-miR-3929
- hsa-miR-4330
- hsa-miR-4433a-3p
- hsa-miR-4457
- hsa-miR-4474-3p
- hsa-miR-4478
- hsa-miR-449b-3p
- hsa-miR-450a-1-3p
- hsa-miR-4514
- hsa-miR-4649-3p
- hsa-miR-4651
- hsa-miR-4662a-5p
- hsa-miR-4664-5p
- hsa-miR-4668-5p
- hsa-miR-4692
- hsa-miR-4710
- hsa-miR-4722-5p
- hsa-miR-4728-5p
- hsa-miR-4731-3p
- hsa-miR-4753-5p
- hsa-miR-4760-3p
- hsa-miR-4764-5p
- hsa-miR-4768-3p
- hsa-miR-4786-5p
- hsa-miR-4801
- hsa-miR-485-3p
- hsa-miR-485-5p
- hsa-miR-493-3p
- hsa-miR-5007-3p
- hsa-miR-5047
- hsa-miR-506-3p
- hsa-miR-5093
- hsa-miR-510-3p
- hsa-miR-513c-5p
- hsa-miR-514b-5p
- hsa-miR-539-3p
- hsa-miR-548aj-5p
- hsa-miR-548aw
- hsa-miR-548f-5p
- hsa-miR-548g-5p
- hsa-miR-548x-5p
- hsa-miR-5571-5p
- hsa-miR-5572
- hsa-miR-5681a
- hsa-miR-584-3p
- hsa-miR-584-5p
- hsa-miR-597-3p
- hsa-miR-604
- hsa-miR-608
- hsa-miR-647
- hsa-miR-6500-3p
- hsa-miR-6507-5p
- hsa-miR-6511a-5p
- hsa-miR-6513-5p
- hsa-miR-665
- hsa-miR-6737-5p
- hsa-miR-6747-5p
- hsa-miR-6757-5p
- hsa-miR-6762-3p
- hsa-miR-6768-3p
- hsa-miR-6779-5p
- hsa-miR-6780a-5p
- hsa-miR-6785-5p
- hsa-miR-6788-5p
- hsa-miR-6799-5p
- hsa-miR-6804-5p
- hsa-miR-6808-5p
- hsa-miR-6812-5p
- hsa-miR-6819-5p
- hsa-miR-6840-3p
- hsa-miR-6851-5p
- hsa-miR-6855-5p
- hsa-miR-6859-5p
- hsa-miR-6883-5p
- hsa-miR-6884-5p
- hsa-miR-6893-5p
- hsa-miR-7-5p
- hsa-miR-7106-5p
- hsa-miR-7156-3p
- hsa-miR-7160-5p
- hsa-miR-7854-3p
- hsa-miR-887-5p
- hsa-miR-889-3p
- hsa-miR-92a-1-5p
- hsa-miR-940
- hsa-miR-98-5p
